# SHBG and IGFBP1 Synthesis Decline in Polycystic Ovary Syndrome

Organism: Homo sapiens
Source: Enrichr library Elsevier Pathway Collection
Set type: genes taking part in a curated pathway
Resource: http://www.transgene.ru/disease-pathways/

Genes (10):
AKT1, FOXO1, IGF1R, IGFBP1, INS, INSR, IRS1, IRS2, PDPK1, SHBG
